Organism: Gallus gallus
Source: miEAA, miRBase Seed family mature

microRNAs (1):
gga-miR-218-3p

microRNA set: AUGGUUC
